# primary hyperparathyroidism

Organism: Danio rerio
Source: Alliance of Genome Resources disease annotations
Evidence codes: IEA electronic annotation

A hyperparathyroidism that is characterized by overproduction of parathyroid hormone and elevated levels of calcium in the blood.

Associated genes (5):
- ccnd1 (cyclin D1): implicated via orthology, IEA based on CCND1 (Hsa)
- pth1a (parathyroid hormone 1a): marker via orthology, IEA based on PTH (Hsa)
- pth1b (parathyroid hormone 1b): marker via orthology, IEA based on PTH (Hsa)
- vdra (vitamin D receptor a): implicated via orthology, IEA based on VDR (Hsa)
- vdrb (vitamin D receptor b): implicated via orthology, IEA based on VDR (Hsa)

Identifier: DOID:11202
Synonyms: familial primary hyperparathyroidism
Parent terms: is a hyperparathyroidism
